foam cell differentiation
Homo sapiens, Gene Ontology annotations

The process in which a relatively unspecialized cell acquires the specialized features of a foam cell. A foam cell is a type of cell containing lipids in small vacuoles and typically seen in atherosclerotic lesions, as well as other conditions.

Identifier: GO:0090077
Parent terms: is a cell differentiation
Child terms with annotated genes: macrophage derived foam cell differentiation (4)
Aspect: biological process
Evidence codes: IDA direct assay; ISS sequence or structural similarity

Genes annotated directly (3):
- APOB (apolipoprotein B): involved in, IDA PMID:10852956
- APOBR (apolipoprotein B receptor): involved in, IDA PMID:15591219
- SAMD1 (sterile alpha motif domain containing 1): involved in, ISS

Further genes annotated to more specific terms (4):
- SOAT1 (sterol O-acyltransferase 1)
- SOAT2 (sterol O-acyltransferase 2)
- TGFB1 (transforming growth factor beta 1)
- WNT5A (Wnt family member 5A)
